PMC4726337-srep19705-s2.xls-up M IFN-γ LPS Vs M --Unnamed 16
Homo sapiens, Enrichr library Rummagene signatures

Study: PMC4726337
Set type: gene sets mined from supplementary tables of open-access papers
Resource: https://rummagene.com/

Labelled up (1301):
A1BG AAMDC ABCE1 ABHD15 ABHD2 ABR ACR ACSL6 ACTA2 ACTC1 ACTR6 ADAD2 ADAM28 ADAM7 ADAMDEC1 ADAMTS9 ADCY6 ADCY8 ADCYAP1 ADGRD1 ADGRL2 ADH1A ADH1B ADH1C ADI1
ADPGK ADSS2 AFDN AGAP1 AGBL1 AHCY AHI1 AIDA AK2 AK5 AKAP13 AKR1C1 AKR1C2 AKR1C3 AKR1C4 ALDH8A1 ALDH9A1 ALS2CL ANAPC10 ANK1 ANK2 ANKFN1 ANKRD13B ANKRD33B ANKRD34C
ANKRD40 ANKRD44 ANO3 ANXA5 AOPEP AP1AR AP3S2 APOL1 APOL2 APOL3 APOL4 APTX AQP4 ARAP2 ARB2A ARHGAP15 ARHGAP23 ARHGAP44 ARHGEF25 ARHGEF5 ARHGEF7 ARHGEF9 ARID4A ARIH2 ARL6IP6
ARNT2 ARPIN ARRB1 ART4 ASAH1 ASCC3 ASIC2 ASIP ASTN2 ATE1 ATF7 ATG10 ATG12 ATOSA ATP2B4 ATP5F1E ATP5F1EP2 ATP5MC1 ATP5MG ATP5MGL ATP6V0D2 ATP6V0E2 ATP6V1C1 ATXN2 AVL9
BAALC BACE2 BACH1 BAG5 BAHCC1 BAHD1 BARX1 BAZ1A BAZ2B BBOX1 BCAR3 BCL2L1 BCL7C BDNF BHLHE40 BLNK BMP7 BMP8A BMP8B BRINP3 BTG1 BTG2 BUB1B-PAK6 C1RL CABIN1
CABP1 CACNA2D3 CAMTA1 CAPRIN2 CASP1 CASP12 CAVIN2 CBFA2T3 CBX7 CBY1 CC2D2B CCDC13 CCDC32 CCDC57 CCDC59 CCDC71L CCDC74A CCDC74B CCDC85A CCDC85C CCL18 CCL3 CCL3L1 CCL3L3 CCL5
CCM2 CCN5 CCNG1 CCNJ CD274 CDC123 CDC14B CDC14C CDH12 CDH13 CDH8 CDIN1 CDK14 CDKN2A CDKN2B CELF2 CELF3 CENATAC CEP250 CEP350 CERKL CFAP100 CFAP418 CFAP44 CFAP52
CFAP69 CFLAR CHKA CHKB CHL1 CHRM3 CHST1 CHST2 CHST9 CKAP4 CLASP1 CLCN6 CLDN10 CLDN25 CLEC12B CLIP1 CLIP4 CLSPN CLSTN2 CLTB CMYA5 CNIH3 CNOT10 CNOT2 CNTFR
CNTNAP2 COBLL1 COCH COG5 COIL COL18A1 CORO6 COTL1 COX17 CP CPA3 CPAP CPB1 CPT1B CPVL CREB1 CREM CRHR1 CRNN CRTC3 CSMD2 CSNK1A1 CSNK1G1 CSNK2A2 CTDSP2
CTDSPL2 CTNNA2 CTSD CUX1 CWC22 CXCL9 CXXC4 CYB5D1 CYBA CYFIP2 CYLD CYP17A1 CYP19A1 CYP26C1 CYP2U1 CYP3A5 CYSRT1 CYYR1 D2HGDH DACT2 DARS1 DCAF8 DCLK2 DCPS DCTN1
DEFB1 DENND2B DENND3 DENND4C DENND5B DENND6A DET1 DEXI DGAT2 DGCR2 DGUOK DHRS13 DHRS4 DHRS4L1 DHRS4L2 DHX57 DIAPH2 DIAPH3 DISC1 DLG2 DLG5 DLGAP1 DLX2 DLX6 DMAC2L
DMP1 DMRTC1 DMRTC1B DMXL1 DMXL2 DNAJC25 DNAJC25-GNG10 DNAJC27 DNAJC6 DNM3 DNTT DOCK4 DOK6 DPH5 DPP3 DPP6 DPYD DR1 DRC11 DSCAM DSG1 DSG4 DTNBP1 DUS4L DYNLL2
DYNLRB2 DYNLT2B E2F5 EAF1 EBF1 ECD ECI2 ECT2L EDIL3 EDNRB EDRF1 EEF1A1 EEF1A1P5 EGFL7 EIF2B5 EIF4E EIF4E2 EIF4ENIF1 EIF6 ELAPOR1 EMP2 ENTPD1 EPB41L4A EPHA4 EPS8
ERAP1 ERCC8 ERO1A ESPN ESRRB ESYT1 ETNK2 ETS1 EXOSC10 EXTL3 EYA1 EYA4 FABP6 FADD FAH FAM111A FAM174B FAM204A FAM221B FAM228A FAM241A FAM53C FANCL FANK1 FAS
FBLN2 FBXO16 FCGR1A FCGR1BP FCGR3A FCGR3B FER1L5 FGF1 FGF11 FGF13 FGL1 FHAD1 FHIP1A FIGNL2 FIP1L1 FLCN FLNB FN1 FOCAD FOXD1 FOXJ1 FOXN3 FOXP1 FREM2 FRG1
FRMD6 FRMPD4 FSIP2 FUT4 FZD10 G0S2 G6PC3 GABRA6 GALNT9 GAREM1 GATAD1 GBP5 GCC2 GCM2 GCOM1 GDNF GEMIN4 GFER GGACT GGCT GIGYF2 GINS4 GIT1 GLIS3 GLTP
GMDS GNAO1 GNAS GNB4 GNG12 GNG4 GNG5 GNG5B GNGT1 GNPDA2 GOLGA7B GOPC GOSR2 GOT2 GP1BA GPAT4 GPATCH3 GPC5 GPHN GPSM1 GRAP2 GREM2 GRID1 GRID2 GRIK1
GRK6 GRM4 GRPEL2 GSK3B GSN GYPA GYPB GYPE H2AZ1 H2AZ2 H2BC18 HAND2 HAUS1 HAUS2 HAUS4 HBS1L HCCS HDAC2 HDAC7 HEATR4 HECA HECTD4 HERPUD1 HEXIM1 HHATL
HIF1A HIVEP2 HLF HLX HMBOX1 HMCN1 HMGB4 HMGCS1 HMMR HOATZ HOXA3 HOXA4 HOXB2 HOXC4 HOXC6 HPS3 HS3ST3B1 HSD17B10 HSD17B3 HSDL2 HSF2BP HSFY1 HSFY2 HSP90B1 HSP90B2P
HSPB8 HSPBP1 HTR2A HTR2B HYPK ICMT IDH1 IDO1 IFFO1 IFITM2 IFITM3 IFNE IFNG IFT88 IGFBP7 IGLL1 IGLL5 IGSF21 IKBKB IL10RA IL13 IL15RA IL18RAP IL2RA IL6ST
INCA1 INO80D INSL6 INTS12 INTS3 INTS6L INTS9 IQCF5 IQCJ-SCHIP1 IQGAP2 IQSEC3 IRAG1 IRX4 ISL1 ITCH ITGA1 ITGA4 ITGA6 ITGA9 ITGAL ITPKB ITPR1 ITPR2 ITPR3 ITPRIPL2
ITSN2 JAK1 JAM2 JDP2 JPT1 KANSL1L KAT6B KATNIP KBTBD11 KCNC2 KCNJ10 KCNK12 KCNMA1 KCNQ2 KCTD13 KCTD14 KDM7A KIAA1191 KIAA1217 KIAA1614 KIF1C KIF21B KIRREL3 KIZ KLF12
KLRC4-KLRK1 KLRD1 KLRG1 KLRK1 KMT2C KNL1 L3MBTL2 LAMA5 LANCL3 LARGE1 LARP7 LASP1 LAT LATS1 LCMT1 LDHB LEFTY2 LEO1 LGALSL LGR5 LHFPL1 LHX1 LHX5 LINC02210-CRHR1 LIX1L
LMO3 LNX1 LOXL1 LPGAT1 LPIN2 LRATD2 LRCH3 LRFN2 LRP8 LRRC37A LRRC37A2 LRRC37A3 LRRC37B LRRC52 LRRC75A LRRC8C LRRC9 LRRK1 LRRK2 LSAMP LSM3 LY6E LYPD1 LYVE1 LYZL1
LYZL2 MACC1 MAD1L1 MAD2L1 MAGI2 MAL2 MAN2C1 MAP4K5 MAPK6 MAPK8IP1 MAPKAP1 MAPKBP1 MAPRE3 MARCHF10 MARCHF6 MATN1 MAZ MBNL1 MBNL3 MBP MBTPS1 MC1R MCM3AP MCRIP2 MDGA1
MDM2 MECR MED11 MED14 MEF2C METTL23 METTL25 METTL4 MIA3 MICOS10 MICOS10-NBL1 MIF MKLN1 MLLT6 MMP1 MMP10 MMP16 MMP2 MMP25 MNT MOB2 MORC3 MOSMO MOV10 MPP3
MPRIP MRM3 MROH7 MRPS30 MRRF MSI1 MSI2 MSLN MSTO1 MTERF4 MTHFD1 MTHFD1L MTMR3 MTO1 MTRF1 MTUS1 MVD MVP MXD1 MYCBP MYCBP2 MYH1 MYH13 MYH2 MYH4
MYH8 MYL12A MYL12B MYLK MYNN MYO1E MYO1G MYOM3 MYRF MYT1L MYZAP MZT2A MZT2B N4BP2L2 NAALADL2 NAF1 NANOS3 NANP NARF NAV1 NAV2 NAV3 NBL1 NCALD NCAM1
NCBP1 NCF4 NCKAP5 NCKIPSD NCOR2 NDUFAF5 NDUFB6 NDUFC2 NDUFC2-KCTD14 NECTIN1 NEK11 NELL1 NEURL1 NEXN NFIA NFU1 NHS NIPA1 NKAIN4 NKTR NKX2-1 NLRC3 NMT2 NNMT NNT
NOP14 NPPA NPR1 NPSR1 NQO2 NR1H2 NR2C2 NR2F2 NRBP2 NREP NRG1 NRG3 NRXN2 NSRP1 NT5C3A NT5DC1 NTRK3 NUAK1 NUCB1 NUP37 NUTM2A NUTM2B NUTM2D NUTM2E NUTM2F
NUTM2G OAS1 OAS2 OAS3 OGFRL1 OLFML1 OPLAH OR2A1 OR2A4 OR2A42 OR2A7 OR4F16 OR4F21 OR4F29 OR4F3 OR6C2 OR6C70 OSTM1 OTUD6B OTULIN OXA1L OXCT1 P2RX7 P4HA1 P4HTM
PA2G4 PACRG PAGR1 PAK1 PAK3 PAK6 PANX2 PAQR5 PAX5 PAXBP1 PCDH10 PCDH9 PCGF3 PCMTD1 PDE10A PDE11A PDE4D PDE4DIP PDE5A PDE9A PDHB PDK2 PDZD2 PEBP4 PELP1
PEX1 PFDN1 PFKM PFN2 PGAM2 PGAP6 PHACTR2 PHACTR3 PHF14 PHF20 PHKA1 PHLPP2 PHOX2B PHRF1 PIEZO1 PIEZO2 PINX1 PITPNB PITRM1 PIWIL4 PKN2 PKNOX2 PLAAT1 PLCL2 PLCXD2
PLEK PLEKHA6 PLEKHA7 PLEKHM1 PLEKHM3 PLEKHO1 PLK1 POFUT2 POLM POLR1H POLR2M POPDC1 POPDC3 PORCN POT1 POU2AF1 POU2F2 POU2F3 POU5F1 POU5F1B PPA1 PPFIA2 PPM1F PPP1R16A PPP1R21
PPP1R36 PPP2R2A PPT2 PRC1 PRDM15 PRDM4 PRDM6 PRELID3B PRKAB2 PRKAG2 PRKAR1B PRKCA PRKCE PRKD1 PRKRA PRR5L PRR7 PRRT3 PSD4 PSMA3 PSMA5 PSMD1 PSMD6 PTGR1 PTHLH
PTN PTPRB PTPRD PTPRG PTPRJ PTPRK PXT1 PYGL QSOX1 QTGAL RAB11FIP2 RAB1B RAB1C RAB27B RAB2B RAB30 RAB3IP RAB6A RAB6C RAB6D RABGAP1L RAD50 RAD51 RAET1E RAET1G
RAET1L RALY RANBP2 RAP1A RAP2C RASGRF1 RBFOX1 RBM15 RBM18 RBM34 RBM47 RBMX RCAN3 RCHY1 RCN1 REL REP15 RERE RETREG1 RFFL RFX3 RFX5 RGS5 RHOBTB2 RIPK2
RIPOR1 RIPOR3 RMI2 RMP64 RNF130 RNF144A RNF157 RNF217 RNF224 RNF32 RNF34 RNF43 RO60 ROR1 RORA RPH3AL RPLP0 RPLP0P6 RPP38 RPS6KB2 RPTOR RPUSD4 RRP12 RSF1 RSRC1
RSRC2 RTN4RL1 RUFY4 RUNX1 RUNX2 RXYLT1 SACK1A SAP30BP SAP30L SASH3 SAT1 SATB2 SBSPON SCARF1 SCEL SCG5 SCHIP1 SCIMP SCUBE1 SCUBE2 SDAD1 SDK1 SDK2 SEC62 SELL
SEMA6D SENP1 SERF2 SERHL SERHL2 SERINC4 SERPINA11 SERPINA9 SERPINE1 SESN3 SGCD SGMS1 SGO1 SGSM2 SH3BP1 SH3BP4 SH3RF1 SH3TC2 SHANK2 SHISA6 SHPRH SIDT2 SIK3 SIL1 SIN3A
SIPA1L1 SKOR1 SLC14A2 SLC15A4 SLC16A1 SLC1A2 SLC25A27 SLC25A37 SLC25A5 SLC26A9 SLC28A3 SLC30A10 SLC30A4 SLC35F3 SLC37A1 SLC41A3 SLC47A1 SLC47A2 SLC6A12 SLC6A13 SLC6A17 SLC7A7 SLC8A1 SLC9A9 SLCO2B1
SLCO5A1 SLIT3 SMG6 SMURF1 SNAI3 SNED1 SNF8 SNRPB2 SNTG1 SNX10 SNX29 SNX29P2 SORCS3 SORD SOX2 SOX7 SOX9 SP100 SPATA3 SPECC1 SPNS1 SPNS3 SPON2 SPRED3 SPTBN1
SRCIN1 SRD5A3 SREBF2 SRGAP1 SRGAP2 SRGAP3 SRGN SRP14 SRP54 SRRM2 SRSF10 SSH2 SSPN SSUH2 ST18 ST6GAL2 ST7 ST8SIA6 STAMBPL1 STARD13 STARD4 STEAP1 STEAP1B STIM2 STK4
STX17 STX18 STX3 SUGCT SUN2 SUPT16H SUPT4H1 SVIL SYAP1 SYN3 SYNGR3 SYNJ2 SYNPO SYP SYT13 SYT14 SYT15 SYT15B SYT16 SYT9 TAB3 TACC1 TAGLN TANGO2 TAOK1
TBC1D24 TBC1D2B TBX5 TCF21 TCF7L2 TCL1A TENM2 TENT5A TENT5C TEX261 TEX9 TFAP2A TFEB TFPI2 THBS1 THBS2 THBS3 THBS4 THOC2 THOC3 TICAM2 TIPE3 TJP1 TLR8 TM4SF19
TMA7 TMA7B TMC7 TMED7 TMED7-TICAM2 TMEFF2 TMEM109 TMEM132C TMEM132D TMEM178B TMEM184C TMEM220 TMEM254 TMEM26 TMEM260 TMEM41B TMEM61 TMEM62 TMEM72 TMPRSS5 TMX2 TNFAIP3 TNFSF10 TNKS2 TOMM22
TOPORS TP53I13 TRAF3IP2 TRAM2 TRAPPC12 TRHDE TRIM36 TRIM46 TRIM7 TRPM2 TRPM5 TRPS1 TSHZ2 TSN TSNAX TSPAN4 TSPAN5 TSPAN9 TTC14 TTC28 TTC39C TTLL5 TTN TUBA4A TUBB3
TYW5 U2SURP UBE2I UBE2Q1 UBE2R2 UBE2Z UBE4A UBL7 UBXN7 UGT1A10 UGT1A6 UGT1A7 UGT1A8 UGT1A9 ULBP1 ULBP2 ULBP3 UNC5B UNG UPK3B UQCC2 USP17L1 USP17L10 USP17L11 USP17L12
USP17L13 USP17L15 USP17L17 USP17L18 USP17L19 USP17L2 USP17L20 USP17L21 USP17L22 USP17L24 USP17L25 USP17L26 USP17L27 USP17L28 USP17L29 USP17L3 USP17L30 USP17L4 USP17L5 USP17L6P USP17L7 USP17L8 USP28 USP3 USP30
USP38 UTY UXT VAPB VASH1 VDAC1 VEGFC VGLL4 VIRMA VPS13B VPS13C VPS26C VPS53 VPS9D1 VRK2 VSTM2B VTI1A VWA1 WARS1 WARS2 WASL WDR20 WDR74 WDR82 WDR86
WLS WNT5A WWOX WWP1 XAF1 XBP1 XKR5 XKR6 XRRA1 YY1 ZBTB1 ZBTB16 ZBTB20 ZBTB37 ZBTB40 ZBTB46 ZBTB47 ZC3H10 ZC3H12A ZDHHC4 ZEB2 ZFAND1 ZFAT ZFHX4 ZGRF1
ZHX2 ZMAT1 ZMIZ2 ZMYM4 ZMYND8 ZNF107 ZNF205 ZNF208 ZNF213 ZNF217 ZNF267 ZNF334 ZNF341 ZNF346 ZNF483 ZNF488 ZNF608 ZNF688 ZNF729 ZNF91 ZNF99 ZNRD2 ZNRF1 ZSCAN18 ZSWIM8
ZW10
